Organism: Homo sapiens
Source: Enrichr library GeneSigDB
Set type: gene signatures transcribed from tables of published papers
Resource: https://pubmed.ncbi.nlm.nih.gov/22110038/

Genes (27):
- ADM (adrenomedullin)
- ANGPT2 (angiopoietin 2)
- ANXA1 (annexin A1)
- ANXA5 (annexin A5)
- BNIP3L (BCL2 interacting protein 3 like)
- CD99 (CD99 molecule (Xg blood group))
- COL5A1 (collagen type V alpha 1 chain)
- HIF1A (hypoxia inducible factor 1 subunit alpha)
- IGFBP3 (insulin like growth factor binding protein 3)
- INS (insulin)
- ITGA5 (integrin subunit alpha 5)
- LDHB (lactate dehydrogenase B)
- LOX (lysyl oxidase)
- MIR483 (microRNA 483)
- PGF (placental growth factor)
- PGK1 (phosphoglycerate kinase 1)
- PLOD2 (procollagen-lysine,2-oxoglutarate 5-dioxygenase 2)
- RP3-477M7.2
- SERPINE1 (serpin family E member 1)
- SERPINE2 (serpin family E member 2)
- SLC2A3 (solute carrier family 2 member 3)
- TGFB3 (transforming growth factor beta 3)
- TGFBI (transforming growth factor beta induced)
- THBS1 (thrombospondin 1)
- TXN (thioredoxin)
- VEGFC (vascular endothelial growth factor C)
- VIM (vimentin)

Gene set: 15994966-Table2
Study: PMID:15994966
